GO term: neuroblast proliferation
Species: Bos taurus
Database: Gene Ontology annotations
Description: The expansion of a neuroblast population by cell division. A neuroblast is any cell that will divide and give rise to a neuron.
Identifier: GO:0007405
Parent terms: is a neural precursor cell proliferation; part of generation of neurons
Child terms with annotated genes: neuroblast division (5)
Aspect: biological process
Evidence codes: IEA electronic annotation

Genes annotated directly (2):
- EML1 (EMAP like 1): involved in, IEA
- PLXNB2 (plexin B2): involved in, IEA

Further genes annotated to more specific terms (5):
AKNA, ARHGEF2, DCT, NUMB, NUMBL
